Organism: Homo sapiens
Source: ChEA3 tissue library, upper GI
Content: genes co-expressed with the factor in samples of this tissue

Co-expressed genes (300):
ISCUP1 RP5-1033H2.1 ATP5PDP3 RP11-329A14.2 RP11-342M3.2 DDX6P1 RPL35AP22 OR5W2 KRTAP7-1 AIFM1P1 RBMY2KP OR9G2P MYL11 OR5B17 OR5BN2P PRELID3BP3 OR4A8 NT5C1A CTC-461H2.2 SLN RP11-118D22.3 RP11-108F13.2 FITM1 KNOP1P1 MYL1
MRPL57P6 RP11-63K6.5 AP000648.3 MORF4L1P6 RPL7P40 OR5L1 KRTAP10-4 MYL2 YWHABP1 FRG2MP AWAT2 TNNC2 RP11-864N7.1 RP11-109E12.4 NDUFB2P1 MYF6 CSRP3 NTF6G OR8G7P AP000860.2 RP11-338C15.2 ZNF736P12Y MTCO1P49 MED28P6 RPL23AP80
AC008173.1 RP11-715F3.1 MLLT10P2 RP11-384B12.3 ACTA1 OR9A2 CH17-53B9.4 COX6A2 MYMK RP11-408E5.4 MTCO3P35 KLHL41 SUMO2P19 AC144838.3 RP13-580B18.2 CTD-3020H12.3 NDUFA3P6 OR52A4P RP11-551G24.2 AGPAT5P1 ADRA1D RP11-453D21.1 FSCB MTCO2P6 NIP7P2
AC010086.1 CIB3 CTB-88F18.4 AC114760.1 RBMY2GP RPL23AP54 ZMYND19P1 RP11-420H19.2 RP11-598F17.2 AC074338.4 AF146191.6 RP1-37N7.7 RP11-96F8.1 SNRPGP10 PRY PRY2 KRT18P26 AC092568.1 AKAP4 BECN1P2 RBPJP6 AC115115.4 CTD-2139B15.1 TNNI2 RP11-366M4.18
MTCO3P30 RP11-424E7.3 OR7H1P RP11-449J3.3 OR7E108P EEF1DP8 RP11-810P12.6 COX5BP6 RP4-590F24.1 RP11-476I15.6 CLUHP1 AC112229.6 DEFB131A AC013286.1 RP11-529A4.16 RD3L AC140725.8 PGLYRP2 RP11-205A8.3 RP11-119H12.3 HSPA8P13 MYBPH RP3-437C15.2 RP11-1058G23.1 XKRY
GAPDHP14 CKM TPMTP3 RANP5 COX6CP1 RP1-209B5.2 RP13-644M16.3 GTF3AP1 IL9RP4 OR7E15P RP11-114M5.1 PPIAP27 SMIM17 PRAMEF9 XIRP2 MTND5P32 OR10J5 TP53TG3E ELSPBP1 SLC9B1P3 RP11-132J14.3 AE000661.36 BNIP3P34 TNNT1 RP11-30K9.7
RP11-359M6.2 RP11-339A11.3 TTC24 TRGV7 OR1J2 ARF4P1 OR10A2 RP11-676F20.2 RP11-316M21.9 CTD-2619J13.1 PPDPFL TNNC1 RP1-197J16.1 TRDN MYOZ2 RP11-767C6.1 EEF1GP3 ARL2BPP5 RP11-85D18.1 RP11-342F21.1 RP11-184B22.2 GOLGA2P3Y RP11-129O7.2 OR7E43P NPM1P28
POPDC3 RP11-738O11.9 AC009517.2 RP11-640N20.9 XKRYP7 RP11-536C10.14 CCDC34P1 RP13-444K19.1 IGLV3-2 AGGF1P4 MTND4P33 VN1R76P SSR4P1 CTC-422A18.2 EIF4EP4 RPS23P6 RP1-91J24.1 ACTR3BP2 MPL RP11-166N6.3 USP17L15 AE000658.30 U82695.9 RP11-26F2.2 CH17-184J24.5
KLHL40 OR4C4P OR2AP1 MRPL40P1 CALML6 MTND6P9 PRAMEF30P TNNI1 RPL5P32 CTD-2571L23.9 DNTT AREG ATP5PDP2 FCAMR MRPL57P7 ALLC KRT8P35 TUBB8P2 RP11-114M5.3 EOMES APCDD1L GAPDHP45 MFAP5 RP11-655G22.2 TBX15
SMTNL1 RPS20P10 PSG10P KRTAP1-3 SAR1A AP000275.64 RP5-1132H15.3 OR2AT1P SLC25A5P4 ACTN2 NLRP13 SLC25A36P1 TRAV8-6 RP11-367H5.8 RP11-732A19.1 RPL21P24 RP3-425P12.4 AC009474.1 RP4-680D5.4 UTS2R CTD-2272G21.1 ACTC1 RP11-434D2.8 EXOSC3P2 OR2Z1
KIR2DS2 MYL3 OPALIN RAPSN OR4A40P AZU1P1 EIF4E2P2 RP11-401F2.2 FABP5P4 PARD6B RP5-930J4.5 DDX11L8 CHRND AL356585.1 AL356585.2 RPS23P4 MTND2P4 CACNG1 HJV B3GNTL1P1 RPL37P25 OXT GVINP2 HMGN1P26 RPS3AP35
XXYAC-YM21GA2.1 CCL26 TDRD15 TRPC2 HM190170.1 IGHV1-67 RP11-187C18.4 RP11-642E20.5 AC006153.3 RP11-694O4.1 RP4-682E18.1 KRT18P24 EPPIN-WFDC6 FAM107A RP11-377K22.2 EIF4A1P1 AC008746.5 RP11-21G20.4 KRT8P29 XKR3 PFN1P12 TNNT3 RP11-758G22.2 RP3-472M2.2 FCF1P1

Transcription factor: MYF5 (myogenic factor 5)
